Set: RRNA Binding (GO:0019843)
Species: Homo sapiens
Database: Enrichr library GO Molecular Function 2026
Set type: genes annotated to a Gene Ontology molecular function
Resource: http://www.geneontology.org/

Genes (46):
ANG, CAVIN1, CIRBP, DDX21, DDX28, DDX55, EMG1, ERAL1, ERI1, FASTKD2, FASTKD5, GTF3A, GTPBP10, MAP3K20, MDM2, MRPL11, MRPL16, MRPL18, MRPS18A, MRPS18C, MRPS27, MRPS6, MRPS7, MTERF4, NGRN,
NOL12, NOP53, NPM1, PPAN, PTCD3, RBFA, RCC1L, RPF2, RPL11, RPL12, RPL23, RPL5, RPLP0, RPS3, RPS5, RPS9, RRS1, SBDS, TST, UTP23, UTP25
